Organism: Mus musculus
Source: Alliance of Genome Resources curated wild-type expression
Aspect: anatomical structure

Genes expressed here (4):
- Dchs1 (dachsous cadherin related 1): (TS19, RNA in situ) PMID:26258302
- Flna (filamin, alpha): (TS19, immunohistochemistry) PMID:20549728
- Hapln1 (hyaluronan and proteoglycan link protein 1): (TS21, immunohistochemistry) PMID:17822691
- Tgfbi (transforming growth factor, beta induced): (TS20, RNA in situ) PMID:10913330

Structure: inferior atrioventricular endocardial cushion
Identifier: EMAPA:36726
Parent terms: is a atrioventricular endocardial cushion
